Organism: Gallus gallus
Source: Gene Ontology annotations
Aspect: cellular component
Evidence codes: IBA biological aspect of ancestor; IEA electronic annotation; ISS sequence or structural similarity

Genes annotated directly (6):
- APOA1 (apolipoprotein AI): is active in, IBA
- APOA5 (apolipoprotein A5): is active in, IBA
- APOA4 (apolipoprotein A4): is active in, IBA
- HAS2 (hyaluronan synthase 2): located in, IEA; ISS
- PHOSPHO1 (phosphoethanolamine/phosphocholine phosphatase): located in, IEA; ISS
- ARC (activity regulated cytoskeleton associated protein): located in, ISS

Genes annotated directly: located in, IEA (4):
- HEXDC (hexosaminidase D)
- SLC11A2 (solute carrier family 11 member 2)
- ARRDC4 (arrestin domain containing 4)
- ARRDC1 (arrestin domain containing 1)

Further genes annotated to more specific terms (62):
ABCB6, ACY1, AGO2, ALB, ALDOB, ANPEP, ANXA1, AOC1, AP3D1, AQP1, AQP2, BLOC1S5, BLOC1S6, CA4, CD47, CD63, CD81, CD9, CRYAA, CUBN, DICER1, EGF, EPCIP, FASLG, FN1,
FZD4, GPRC5A, GPRC5B, GPRC5C, HSPA4, HSPA8, HSPD1, ITGA2B, LAMP2, NAGLU, NSUN2, PKD1, PKHD1, PMEL, PROM1, PROM1L, PROM2, QSOX1, RAB11A, RAP2B, RBP4, SCNN1A, SCNN1B, SCNN1G, SDCBP,
SLC12A1, SLC12A3, SLC26A4, SLC30A3, SLC9A3, SNX18, SYT4, TFRC, TOLLIP, VASN, XPNPEP2, YBX1

GO term: extracellular vesicle
Any vesicle that is part of the extracellular region.
Identifier: GO:1903561
Parent terms: is a vesicle; is a extracellular membrane-bounded organelle
Child terms with annotated genes: extracellular exosome (55); prominosome (3); microvesicle (5)
